Structure: posterior spiracle primordium
Species: Drosophila melanogaster
Database: Alliance of Genome Resources curated wild-type expression
Description: Primordium of the posterior spiracle of the larva. Originates in the posterior half of the lateral ectoderm of abdominal segment 8 during stage 12. A group of cells that are more basophilic that those surrounding them form a deep groove and fuse with the posterior arm of the tracheal primordium of A8 (tracheal metamere 10).
Identifier: FBbt:00000197
Synonyms: embryonic posterior spiracle
Parent terms: is a embryonic/larval spiracle primordium; part of late extended germ band embryo; part of dorsal closure embryo

Genes expressed here (107):
- 18w (18 wheeler): (embryonic stage 13, in situ reporter) PMID:28305845; (dorsal closure stage, in situ reporter) PMID:28305845; 8 more
- Abd-B (Abdominal B): (embryonic stage 12, RNA in situ); (embryonic stage 11, RNA in situ)
- aus (argus): (embryonic stage 12, RNA in situ); (embryonic stage 11, RNA in situ)
- Awh (Arrowhead): (embryonic stage 13, RNA in situ) PMID:20018403; (embryonic stage 11, RNA in situ) PMID:20018403
- bbg (big bang): (embryonic stage 13, immunohistochemistry) PMID:16423565; (embryonic stage 13, RNA in situ) PMID:16423565
- BicD (Bicaudal D): (embryonic stage 12, RNA in situ); (embryonic stage 11, RNA in situ)
- boi (brother of ihog): (embryonic stage 12, RNA in situ); (embryonic stage 11, RNA in situ)
- Btk (Bruton tyrosine kinase): (embryonic stage 14, immunohistochemistry) PMID:25305143; (embryonic stage 12, immunohistochemistry) PMID:25305143; 16 more
- Cerk (Ceramide kinase): (embryonic stage 12, RNA in situ); (embryonic stage 11, RNA in situ)
- CG11275 (uncharacterized protein): (embryonic stage 11, RNA in situ); (embryonic stage 12, RNA in situ)
- CG11409 (uncharacterized protein): (embryonic stage 12, RNA in situ); (embryonic stage 11, RNA in situ)
- CG11426 (uncharacterized protein): (embryonic stage 12, RNA in situ); (embryonic stage 11, RNA in situ)
- CG12374 (uncharacterized protein): (embryonic stage 11, RNA in situ); (embryonic stage 12, RNA in situ)
- CG13983 (uncharacterized protein): (embryonic stage 11, RNA in situ); (embryonic stage 12, RNA in situ)
- CG14569 (uncharacterized protein): (embryonic stage 12, RNA in situ); (embryonic stage 11, RNA in situ)
- CG15269 (uncharacterized protein): (embryonic stage 11, RNA in situ); (embryonic stage 12, RNA in situ)
- CG16786 (uncharacterized protein): (embryonic stage 11, RNA in situ); (embryonic stage 12, RNA in situ)
- CG17646 (uncharacterized protein): (embryonic stage 11, RNA in situ); (embryonic stage 12, RNA in situ)
- CG18507 (uncharacterized protein): (embryonic stage 11, RNA in situ); (embryonic stage 12, RNA in situ)
- CG31523 (uncharacterized protein): (embryonic stage 11, RNA in situ); (embryonic stage 12, RNA in situ)
- CG33111 (uncharacterized protein): (embryonic stage 11, RNA in situ); (embryonic stage 12, RNA in situ)
- CG34232 (uncharacterized protein): (embryonic stage 12, RNA in situ); (embryonic stage 11, RNA in situ)
- CG3630 (uncharacterized protein): (embryonic stage 12, RNA in situ); (embryonic stage 11, RNA in situ)
- CG3777 (uncharacterized protein): (embryonic stage 11, RNA in situ); (embryonic stage 12, RNA in situ)
- CG45075 (uncharacterized protein): (embryonic stage 11, RNA in situ); (embryonic stage 12, RNA in situ)
- CG4914 (uncharacterized protein): (embryonic stage 12, RNA in situ); (embryonic stage 11, RNA in situ)
- CG5002 (uncharacterized protein): (embryonic stage 11, RNA in situ); (embryonic stage 12, RNA in situ)
- CG7675 (uncharacterized protein): (embryonic stage 12, RNA in situ); (embryonic stage 11, RNA in situ)
- CG7724 (uncharacterized protein): (embryonic stage 12, RNA in situ); (embryonic stage 11, RNA in situ)
- CG8172 (uncharacterized protein): (embryonic stage 11, RNA in situ); (embryonic stage 12, RNA in situ)
- CG8654 (uncharacterized protein): (embryonic stage 12, RNA in situ); (embryonic stage 11, RNA in situ)
- CG9372 (uncharacterized protein): (embryonic stage 11, RNA in situ); (embryonic stage 12, RNA in situ)
- CG9747 (uncharacterized protein): (embryonic stage 11, RNA in situ); (embryonic stage 12, RNA in situ)
- Cht10 (Chitinase 10): (embryonic stage 12, RNA in situ); (embryonic stage 11, RNA in situ)
- crb (crumbs): (embryonic stage 11, in situ reporter) PMID:17113384
- CrebA (Cyclic-AMP response element binding protein A): (embryonic stage 15, in situ reporter) PMID:9178009; (embryonic stage 16, in situ reporter) PMID:9178009; 1 more
- ct (cut): (embryonic stage, in situ reporter) PMID:7789769; (embryonic stage 12, RNA in situ); 1 more
- Cyp49a1 (Cytochrome P450 49a1): (embryonic stage 11, RNA in situ); (embryonic stage 12, RNA in situ)
- cysu (Curly Su): (embryonic stage 12, RNA in situ); (embryonic stage 11, RNA in situ)
- Doc2 (Dorsocross2): (embryonic stage 11, RNA in situ); (embryonic stage 12, RNA in situ)
- dome (domeless): (embryonic stage 14, RNA in situ) PMID:16277982; (embryonic stage 14, RNA in situ) PMID:11696329
- dpp (decapentaplegic): (embryonic stage 13, in situ reporter) PMID:12324940; (embryonic stage 12, in situ reporter) PMID:12324940; 2 more
- Drip (drip): (embryonic stage 17, RNA in situ) PMID:15800049
- dsx-c73A (doublesex cognate 73A): (embryonic stage 12, RNA in situ); (embryonic stage 11, RNA in situ)
- E5 (E5): (embryonic stage 12, RNA in situ); (embryonic stage 11, RNA in situ)
- ect (ectodermal): (embryonic stage 13, RNA in situ) PMID:29309404
- elB (elbow B): (embryonic stage 11, RNA in situ); (embryonic stage 12, RNA in situ)
- emb (embargoed): (embryonic stage 15, RNA in situ) PMID:10924475; (embryonic stage 14, RNA in situ) PMID:10924475; 1 more
- ems (empty spiracles): (embryonic stage 15, in situ reporter) PMID:12242233; (embryonic stage 14, in situ reporter) PMID:12242233; 2 more
- fj (four-jointed): (embryonic stage 11, RNA in situ); (embryonic stage 12, RNA in situ)
- flz (filzig): (embryonic stage 13, RNA in situ) PMID:29309404
- fng (fringe): (embryonic stage 12, RNA in situ); (embryonic stage 11, RNA in situ)
- geko (geko): (embryonic stage 12, RNA in situ); (embryonic stage 11, RNA in situ)
- GLaz (Glial Lazarillo): (embryonic stage, RNA in situ) PMID:10949044
- Gnpnat (Glucosamine-phosphate N-acetyltransferase): (embryonic stage 11, RNA in situ); (embryonic stage 12, RNA in situ)
- grn (grain): (embryonic stage 12, RNA in situ); (embryonic stage 11, RNA in situ); 2 more
- GstS1 (Glutathione S transferase S1): (embryonic stage 11, RNA in situ); (embryonic stage 12, RNA in situ)
- hh (hedgehog): (embryonic stage 12, RNA in situ) PMID:1394430; (embryonic stage 13, RNA in situ) PMID:1394430
- Hr3 (Hormone receptor 3): (embryonic stage 11, RNA in situ); (embryonic stage 12, RNA in situ)
- ich (ichor): (embryonic stage 12, RNA in situ); (embryonic stage 11, RNA in situ)
- ITP (Ion transport peptide): (embryonic stage 12, RNA in situ); (embryonic stage 11, RNA in situ)
- Jupiter (jupiter): (embryonic stage 12, RNA in situ); (embryonic stage 11, RNA in situ)
- kkv (krotzkopf verkehrt): (embryonic stage 11, RNA in situ); (embryonic stage 12, RNA in situ)
- klu (klumpfuss): (embryonic stage 14, in situ reporter) PMID:10491268
- Kr-h1 (Kruppel homolog 1): (embryonic stage 12, RNA in situ); (embryonic stage 11, RNA in situ)
- kraken (kraken): (embryonic stage 11, RNA in situ); (embryonic stage 12, RNA in situ)
- L (Lobe): (embryonic stage 11, RNA in situ); (embryonic stage 11, RNA in situ) PMID:17323106; 3 more
- LamC (Lamin C): (embryonic stage 12, western) PMID:7593280
- LManVI (Lysosomal alpha-mannosidase VI): (embryonic stage 12, RNA in situ); (embryonic stage 11, RNA in situ)
- Lmpt (Limpet): (embryonic stage 12, RNA in situ); (embryonic stage 11, RNA in situ)
- mey (morpheyus): (embryonic stage 11, RNA in situ); (embryonic stage 12, RNA in situ)
- mld (molting defective): (embryonic stage 12, RNA in situ); (embryonic stage 11, RNA in situ)
- Moe (Moesin): (embryonic stage 12, RNA in situ); (embryonic stage 11, RNA in situ)
- Msp300 (Muscle-specific protein 300 kDa): (embryonic stage 11, RNA in situ); (embryonic stage 12, RNA in situ)
- Msr-110 (Msr-110): (embryonic stage 11, RNA in situ) PMID:8562421
- NK7.1 (NK7.1): (embryonic stage 12, RNA in situ); (embryonic stage 11, RNA in situ)
- noc (no ocelli): (embryonic stage 11, RNA in situ); (embryonic stage 12, RNA in situ)
- obst-A (obstructor-A): (embryonic stage 12, RNA in situ); (embryonic stage 11, RNA in situ)
- Pgant3 (Polypeptide N-Acetylgalactosaminyltransferase 3): (embryonic stage 15, RNA in situ) PMID:16251381; (embryonic stage 12, RNA in situ) PMID:16251381; 2 more
- Pgant5 (Polypeptide N-Acetylgalactosaminyltransferase 5): (embryonic stage 15, RNA in situ) PMID:16251381; (embryonic stage 14, RNA in situ) PMID:16251381
- pnr (pannier): (embryonic stage 13, northern) PMID:7916677
- pot (papillote): (embryonic stage 11, RNA in situ); (embryonic stage 12, RNA in situ)
- Poxn (Pox neuro): (embryonic stage 11, RNA in situ) PMID:20018403
- Prx4 (Peroxiredoxin 4): (embryonic stage 11, RNA in situ); (embryonic stage 12, RNA in situ)
- qsm (quasimodo): (embryonic stage 11, RNA in situ); (embryonic stage 12, RNA in situ)
- qtc (quick-to-court): (embryonic stage 12, RNA in situ); (embryonic stage 11, RNA in situ)
- qua (quail): (embryonic stage 11, RNA in situ) PMID:20018403; (embryonic stage 10, RNA in situ) PMID:20018403
- rho (rhomboid): (embryonic stage 12, RNA in situ); (embryonic stage 11, RNA in situ)
- RhoGEF64C (Rho guanine nucleotide exchange factor at 64C): (embryonic stage 11, RNA in situ); (embryonic stage 12, RNA in situ)
- RnrL (Ribonucleoside diphosphate reductase large subunit): (embryonic stage 11, RNA in situ); (embryonic stage 12, RNA in situ)
- salm (spalt major): (embryonic stage 12, immunohistochemistry) PMID:7905822
- salr (spalt-related): (embryonic stage 11, RNA in situ); (embryonic stage 12, RNA in situ)
- Sans (Scaffold protein containing ankyrin repeats and SAM domain): (embryonic stage 11, RNA in situ); (embryonic stage 12, RNA in situ)
- Sarm (Sterile alpha and Armadillo motif): (embryonic stage 12, RNA in situ); (embryonic stage 11, RNA in situ)
- Sdb (SAXO downstream of blistered): (embryonic stage, RNA in situ) PMID:20018403
- shf (shifted): (embryonic stage, RNA in situ) PMID:20018403
- slbo (slow border cells): (embryonic stage 12, RNA in situ); (embryonic stage 11, RNA in situ)
- smash (smallish): (embryonic stage 12, RNA in situ); (embryonic stage 11, RNA in situ)
- Socs36E (Suppressor of cytokine signaling at 36E): (embryonic stage 11, RNA in situ); (embryonic stage 12, RNA in situ)
- Ten-m (Tenascin major): (embryonic stage 13, RNA in situ) PMID:8070401
- Toll-7 (Toll-7): (embryonic stage 11, RNA in situ); (embryonic stage 12, RNA in situ)
- Tsp42Ee (Tetraspanin 42Ee): (embryonic stage 12, RNA in situ); (embryonic stage 11, RNA in situ)
- upd2 (unpaired 2): (embryonic stage 11, RNA in situ) PMID:16277982
- vir-1 (virus-induced RNA 1): (embryonic stage 11, RNA in situ); (embryonic stage 12, RNA in situ)
- vri (vrille): (embryonic stage 13, RNA in situ) PMID:9258679
- Wdr62 (WD repeat domain 62): (embryonic stage 12, RNA in situ); (embryonic stage 11, RNA in situ)
- Xrp1 (Xrp1): (embryonic stage 12, RNA in situ); (embryonic stage 11, RNA in situ)
